Set: PMC6547541-13059 2019 1713 MOESM2 ESM.xlsx-PageRank DN-Unnamed 93
Species: Homo sapiens
Database: Enrichr library Rummagene signatures
Study: PMC6547541
Set type: gene sets mined from supplementary tables of open-access papers
Resource: https://rummagene.com/

Labelled down (19):
- MPV17L2 (MPV17 mitochondrial inner membrane protein like 2)
- TRIM8 (tripartite motif containing 8)
- MYBL2 (MYB proto-oncogene like 2)
- TRIB2 (tribbles pseudokinase 2)
- TRADD (TNFRSF1A associated via death domain)
- ZNF664 (zinc finger protein 664)
- ZNF219 (zinc finger protein 219)
- SORBS3 (sorbin and SH3 domain containing 3)
- RHOG (ras homolog family member G)
- TICAM1 (TIR domain containing adaptor molecule 1)
- ZNF205 (zinc finger protein 205)
- PARP10 (poly(ADP-ribose) polymerase family member 10)
- SLC9A1 (solute carrier family 9 member A1)
- MEGF8 (multiple EGF like domains 8)
- TCF3 (transcription factor 3)
- ZNF880 (zinc finger protein 880)
- WWC1 (WW and C2 domain containing 1)
- YAP1 (Yes1 associated transcriptional regulator)
- TRAF7 (TNF receptor associated factor 7)
